Organism: Mus musculus
Source: Gene Ontology annotations
Aspect: biological process
Evidence codes: ISO sequence orthology

Genes annotated directly (1):
- Hgf (hepatocyte growth factor): involved in, ISO

Further genes annotated to more specific terms (16):
Flna, Ptn, Cntf, Pum2, Ndel1, Bdnf, Ntrk3, Fkbp1b, Grn, Braf, Stk24, Lrp1, Scarf1, Nrg1, Rtn4, Igf1r

GO term: positive regulation of neuron projection regeneration
Any process that activates or increases the frequency, rate or extent of neuron projection regeneration, the regrowth of neuronal processes such as axons or dendrites following their loss or damage.
Identifier: GO:0070572
Parent terms: is a positive regulation of neuron projection development; is a positive regulation of response to stimulus; is a positive regulation of developmental process; is a regulation of neuron projection regeneration
Regulates: positively regulates neuron projection regeneration
Child terms with annotated genes: positive regulation of axon regeneration (16)
